GO term: pyrimidine nucleobase transport
Species: Mus musculus
Database: Gene Ontology annotations
Description: The directed movement of pyrimidine nucleobases, one of the two classes of nitrogen-containing ring compounds found in DNA and RNA, into, out of or within a cell, or between cells, by means of some agent such as a transporter or pore.
Identifier: GO:0015855
Synonyms: pyrimidine base transmembrane transport; pyrimidine base transport
Parent terms: is a nucleobase transport
Child terms with annotated genes: uracil transport (3); thymine transport (2); pyrimidine nucleobase transmembrane transport (3)
Aspect: biological process
Evidence codes: IBA biological aspect of ancestor; IEA electronic annotation; ISO sequence orthology; ISS sequence or structural similarity

Genes annotated directly (5):
- Slc28a2b (solute carrier family 28 member 2b): involved in, IEA
- Slc28a3 (solute carrier family 28 (sodium-coupled nucleoside transporter), member 3): involved in, IEA
- Aqp9 (aquaporin 9): involved in, ISS; ISO
- Slc28a1 (solute carrier family 28 (sodium-coupled nucleoside transporter), member 1): involved in, IBA; ISO
- Slc28a2 (solute carrier family 28 (sodium-coupled nucleoside transporter), member 2): involved in, IEA

Further genes annotated to more specific terms (3):
Slc29a1, Slc29a2, Slc29a3
